Organism: Danio rerio
Source: Gene Ontology annotations
Aspect: biological process
Evidence codes: ISS sequence or structural similarity

Genes annotated directly (1):
- ninj1 (ninjurin 1): involved in, ISS

GO term: positive regulation of toll-like receptor 4 signaling pathway
Any process that activates or increases the frequency, rate, or extent of toll-like receptor 4 signaling pathway.
Identifier: GO:0034145
Synonyms: positive regulation of TLR4 signaling pathway; positive regulation of toll-like receptor 4 signalling pathway
Parent terms: is a regulation of toll-like receptor 4 signaling pathway; is a positive regulation of pattern recognition receptor signaling pathway
Regulates: positively regulates toll-like receptor 4 signaling pathway
